# congenital disorder of glycosylation If

Organism: Caenorhabditis elegans
Source: Alliance of Genome Resources disease annotations
Evidence codes: IEA electronic annotation

A congenital disorder of glycosylation I that is characterized by psychomotor delay, seizures, failure to thrive, and cutaneous and ocular anomalies and has material basis in homozygous or compound heterozygous mutation in the MPDU1 gene on chromosome 17p13.

Associated genes (1):
- mpdu-1 (Mannose-P-dolichol utilization defect 1 protein homolog): implicated via orthology, IEA based on MPDU1 (Hsa)

Identifier: DOID:0080558
Synonyms: CDG1F; CDG If; CDGIf; congenital disorder of glycosylation 1f; congenital disorder of glycosylation type 1F; congenital disorder of glycosylation, type IF
Parent terms: is a congenital disorder of glycosylation type I; is a autosomal recessive disease
